Structure: MSapppaa
Species: Caenorhabditis elegans
Database: WormBase anatomy annotations
Description: Embryonic cell of pedigree MSapppaa.
Identifier: WBbt:0006523
Parent terms: is a body wall muscle cell from MS lineage; is a embryonic cell; is a VLL muscle

Genes expressed here (3):
- egl-18 (Putative transcription factor egl-18): WBPaper00004833
- hlh-1 (Myoblast determination protein 1 homolog): WBPaper00001358
- elt-6 (Transcription factor elt-6): WBPaper00004833
